# trehalose metabolic process

Organism: Saccharomyces cerevisiae S288C
Source: Gene Ontology annotations
Aspect: biological process
Evidence codes: IEA electronic annotation; IMP mutant phenotype

The chemical reactions and pathways involving trehalose, a disaccharide that consists of two molecules of glucose and is isomeric with sucrose.

Genes annotated directly (4):
- HSP104 (chaperone ATPase HSP104): involved in, IMP PMID:9797333
- NTH1 (alpha,alpha-trehalase NTH1): involved in, IEA
- NTH2 (alpha,alpha-trehalase NTH2): involved in, IEA
- TPS2 (trehalose-phosphatase TPS2): involved in, IMP PMID:9837904

Further genes annotated to more specific terms (7):
ATH1, PGM1, TPS3, TPS1, UGP1, PGM2, TSL1

Identifier: GO:0005991
Synonyms: mycose metabolic process; mycose metabolism; mykose metabolic process; mykose metabolism; trehalose metabolism
Parent terms: is a disaccharide metabolic process
Child terms with annotated genes: trehalose biosynthetic process (7); trehalose catabolic process (3)
